Cell type: Epithelial cell, Muller glia
Species: Gallus gallus
Database: singleCellBase
Subtypes: Retina pigment epithelium
Papers: Gene regulatory networks controlling vertebrate retinal regeneration
Tissue: Muller glia

Markers, PMID 33004674 (5):
- BEST1 (bestrophin 1)
- TYR (tyrosinase)
- LRAT (lecithin retinol acyltransferase (phosphatidylcholine--retinol O-acyltransferase))
- RPE65 (RPE65, retinoid isomerohydrolase)
- PMEL (premelanosome protein)
